regulation of stomatal complex patterning
Arabidopsis thaliana, Gene Ontology annotations

Any process that modulates the frequency, rate or extent of stomatal complex patterning.

Identifier: GO:2000037
Parent terms: is a regulation of multicellular organismal process
Regulates: regulates stomatal complex patterning
Aspect: biological process
Evidence codes: IEA electronic annotation; IGI genetic interaction; IMP mutant phenotype

Genes annotated directly (14):
- AT2G38070 (LOW protein: UPF0503-like protein, putative (DUF740)): involved in, IGI with AT2G38070, AT3G46990, AT5G01170, AT5G58930 PMID:37607546
- AT3G46990 (DUF740 family protein, putative (DUF740)): involved in, IGI with AT2G38070, AT3G46990, AT5G01170, AT5G58930 PMID:37607546
- AT3G59350 (Protein kinase superfamily protein): involved in, IMP PMID:33909893
- AT5G01170 (hypothetical protein (DUF740)): involved in, IGI with AT2G38070, AT3G46990, AT5G01170, AT5G58930 PMID:37607546
- AT5G58930 (hypothetical protein (DUF740)): involved in, IGI with AT2G38070, AT3G46990, AT5G01170, AT5G58930 PMID:37607546
- CDKB1;1 (cyclin-dependent kinase B1;1): involved in, IMP PMID:20675570
- CDKB1;2 (cyclin-dependent kinase B1;2): involved in, IMP PMID:20675570
- CLV1 (Leucine-rich receptor-like protein kinase family protein): involved in, IMP PMID:33909893
- FLP (Duplicated homeodomain-like superfamily protein): involved in, IMP PMID:11536724; IMP PMID:16155180; IMP PMID:20675570; IMP PMID:9684356; 1 more
- GTL1 (GT-2-like 1): involved in, IMP PMID:21169508
- MYB100 (myb domain protein 100): involved in, IEA
- MYB22 (myb domain protein 22): involved in, IEA
- MYB88 (myb domain protein 88): involved in, IGI with FLP PMID:16155180; IMP PMID:20675570; IEA
- NFXL2 (NF-X1-type zinc finger protein NFXL2): acts upstream of or within, IMP PMID:22516817
